# limb development

Organism: Danio rerio
Source: Gene Ontology annotations
Aspect: biological process
Evidence codes: IEA electronic annotation; IMP mutant phenotype; ISS sequence or structural similarity

The process whose specific outcome is the progression of a limb over time, from its formation to the mature structure. A limb is an appendage of an animal used for locomotion or grasping. Examples include legs, arms or some types of fin.

Genes annotated directly (4):
- crbn (cereblon): involved in, IMP PMID:20223979
- kat2a (lysine acetyltransferase 2A): acts upstream of or within, IMP PMID:29174768 | involved in, IMP PMID:29174768; IEA
- kat2b (lysine acetyltransferase 2B): acts upstream of or within, IMP PMID:29174768 | involved in, IMP PMID:29174768; IEA
- intu (inturned planar cell polarity protein): involved in, ISS

Further genes annotated to more specific terms (55):
- lama5 (laminin subunit alpha 5)
- osr2 (odd-skipped related transciption factor 2)
- aldh7a1 (aldehyde dehydrogenase 7 family, member A1)
- llgl1 (LLGL scribble cell polarity complex component 1)
- apc (APC regulator of WNT signaling pathway)
- shha (sonic hedgehog signaling molecule a)
- fgfr1a (fibroblast growth factor receptor 1a)
- fibinb (fin bud initiation factor b)
- extl3 (exostosin like glycosyltransferase 3)
- osr1 (odd-skipped related transcription factor 1)
- dlx6a (distal-less homeobox 6a)
- and1 (actinodin1)
- med12 (mediator complex subunit 12)
- fgfr2 (fibroblast growth factor receptor 2)
- hand2 (heart and neural crest derivatives expressed 2)
- pi4k2b (phosphatidylinositol 4-kinase type 2 beta)
- pax1b (paired box 1b)
- bhlha9 (basic helix-loop-helix family, member a9)
- sp4 (sp4 transcription factor)
- cdh2 (cadherin 2, type 1, N-cadherin (neuronal))
- hnrnpul1l (heterogeneous nuclear ribonucleoprotein U-like 1 like)
- ext2 (exostosin glycosyltransferase 2)
- shox (shox homeobox)
- sp3a (sp3a transcription factor)
- fgfr1b (fibroblast growth factor receptor 1b)
- etv5a (ETS variant transcription factor 5a)
- sp1 (sp1 transcription factor)
- irx1a (iroquois homeobox 1a)
- tcf7 (transcription factor 7)
- sp3b (Sp3b transcription factor)
- pi4kaa (phosphatidylinositol 4-kinase, catalytic, alpha a)
- nipblb (NIPBL cohesin loading factor b)
- etv5b (ETS variant transcription factor 5b)
- nipbla (NIPBL cohesin loading factor a)
- hoxc8a (homeobox C8a)
- arl6 (ARF like GTPase 6)
- dlx5a (distal-less homeobox 5a)
- sp9 (sp9 transcription factor)
- rarab (retinoic acid receptor, alpha b)
- rnf2 (ring finger protein 2)
- fgf16 (fibroblast growth factor 16)
- etv4 (ETS variant transcription factor 4)
- sec23a (Sec23 homolog A, coat complex II component)
- cul4a (cullin 4A)
- ep300b (EP300 lysine acetyltransferase b)
- pdlim7 (PDZ and LIM domain 7)
- sp8b (sp8 transcription factor b)
- sox9a (SRY-box transcription factor 9a)
- lef1 (lymphoid enhancer binding factor 1)
- sall1a (spalt-like transcription factor 1a)
- tbx5a (T-box transcription factor 5a)
- foxc1a (forkhead box C1a)
- gdf5 (growth differentiation factor 5)
- tbx4 (T-box transcription factor 4)
- rspo3 (R-spondin 3)

Identifier: GO:0060173
Synonyms: paired limb/fin development
Parent terms: is a appendage development
Child terms with annotated genes: pectoral fin development (51); pelvic fin development (1); limb morphogenesis (7); limb epidermis development (1)
